Organism: Schizosaccharomyces pombe
Source: Gene Ontology annotations
Aspect: molecular function
Evidence codes: EXP inferred from experiment; IBA biological aspect of ancestor; IDA direct assay; IEA electronic annotation

Genes annotated directly (1):
- tgs1 (RNA methyltransferase Tgs1): enables, IDA PMID:15590684; EXP (has input snu1; part of 7-methylguanosine cap hypermethylation) PMID:17284461; EXP (has input snu2; part of 7-methylguanosine cap hypermethylation) PMID:17284461; EXP (has input snu4; part of 7-methylguanosine cap hypermethylation) PMID:17284461; 4 more

GO term: RNA cap trimethylguanosine synthase activity
Catalysis of two successive methyl transfer reactions from AdoMet to the N-2 atom of guanosine, thereby converting 7-methylguanosine in an RNA cap to 2,2,7 trimethylguanosine.
Identifier: GO:0071164
Synonyms: cap hypermethylase activity; RNA trimethylguanosine synthase activity
Parent terms: is a RNA methyltransferase activity; is a S-adenosylmethionine-dependent methyltransferase activity
